Organism: Mus musculus (genes given as human orthologs)
Source: Harmonizome dataset MPO Gene-Phenotype Associations
Set type: phenotype
Association: gene-phenotype associations from phenotyping studies of knockout mice
Measurement: association by various assays depending on phenotype

Genes (17):
ABCA3, ADAM17, CBY1, CRB3, CRH, EGFR, ERRFI1, HES1, HIKESHI, HOXA5, ITGA3, KRAS, LIPA, LOX, MMP14, PURA, THBS1

Gene list: abnormal bronchiole epithelium morphology
any structural anomaly of the epithelial layer of the bronchioles (Mammalian Phenotype Ontology, MP_0010897)
Link: http://www.informatics.jax.org/searches/Phat.cgi?id=MP:0010897
